# Hyperhomocystinemia

Organism: Homo sapiens
Source: Harmonizome dataset DisGeNET Gene-Phenotype Associations
Set type: phenotype
Association: gene-phenotype associations curated from genetic association studies
Measurement: genetic association by data aggregation from genome-wide association and other genetic association studies

An increased concentration of homocystine in the blood. (Human Phenotype Ontology, HP_0002160)

Genes (11):
CBS LMBRD1 AHCY ABCD4 MTR PRDX1 MTRR MMACHC MTHFR MMADHC SLC25A42

Link: https://www.disgenet.org/browser/0/1/0/C3806347
